DGKH (Homo sapiens): relations recorded in MSigDB transcription factor motif sets

DGKH has its expression controlled by CEBPA; ETS2; LEF1; NR3C1; ZIC1.